Organism: Homo sapiens
Source: Harmonizome dataset GO Molecular Function Annotations 2023
Set type: molecular function
Association: gene-molecular function associations from curated gene annotations
Measurement: association by literature curation

Genes (7):
- EHHADH (enoyl-CoA hydratase and 3-hydroxyacyl CoA dehydrogenase)
- HACD1 (3-hydroxyacyl-CoA dehydratase 1)
- HACD2 (3-hydroxyacyl-CoA dehydratase 2)
- HACD3 (3-hydroxyacyl-CoA dehydratase 3)
- HACD4 (3-hydroxyacyl-CoA dehydratase 4)
- HSD17B4 (hydroxysteroid 17-beta dehydrogenase 4)
- HTD2 (hydroxyacyl-thioester dehydratase type 2)

Gene list: 3-hydroxyacyl-CoA dehydratase activity
Catalysis of the reaction: alkene-CoA + H2O = alcohol-CoA. Substrates are crotonoyl-CoA (producing 3-hydroxyacyl-CoA) and 2,3-didehydro-pimeloyl-CoA (producing 3-hydroxypimeloyl-CoA). (Gene Ontology, GO_0018812)
Link: http://amigo.geneontology.org/amigo/term/GO:0018812
